Relations of Homo sapiens MMRN2 in curated interaction databases, through Pathway Commons

MMRN2 interacts with CD93 (BioGRID) [PMID 29763414]; CLEC14A (BioGRID) [PMID 23979707]; DDX39A (BioGRID) [PMID 32393512]; RHBDD2 (IntAct/BioGRID) [PMID 32296183]; VDR (BioGRID) [PMID 21988832].